GO term: ethanol catabolic process
Species: Aspergillus nidulans FGSC A4
Database: Gene Ontology annotations
Description: The chemical reactions and pathways resulting in the breakdown of ethanol, CH3-CH2-OH, a colorless, water-miscible, flammable liquid produced by alcoholic fermentation.
Identifier: GO:0006068
Synonyms: ethanol breakdown; ethanol catabolism; ethanol degradation
Parent terms: is a ethanol metabolic process; is a primary alcohol catabolic process
Aspect: biological process
Evidence codes: IDA direct assay; IEA electronic annotation; IEP expression pattern

Genes annotated directly (7):
- acpA (acyl carrier protein): acts upstream of or within, IEP PMID:16531087
- alcA: acts upstream of or within, IDA PMID:3156582; IEP PMID:11988072
- alcR: acts upstream of or within, IEP PMID:11988072
- alcS: acts upstream of or within, IEP PMID:16531087; IEP PMID:8736527
- aldA: involved in, IEA
- ANIA_08390 (putative plasma membrane ammonium transporter (Ato3)): acts upstream of or within, IEP PMID:16531087
- ANIA_08980 (protein alcM): acts upstream of or within, IEP PMID:8736527
